# response to X-ray

Organism: Homo sapiens
Source: Harmonizome dataset GO Biological Process Annotations 2023
Set type: biological process
Association: gene-biological process associations from curated gene annotations
Measurement: association by literature curation

Any process that results in a change in state or activity of a cell or an organism (in terms of movement, secretion, enzyme production, gene expression, etc.) as a result of X-ray radiation. An X-ray is a form of electromagnetic radiation with a wavelength in the range of 10 nanometers to 100 picometers (corresponding to frequencies in the range 30 PHz to 3 EHz). (Gene Ontology, GO_0010165)

Genes (12):
ANXA1, ATM, LIG4, BLM, NUCKS1, NIPBL, DEPDC1B, IKBIP, MSH2, XRCC4, XRRA1, PRAP1

Link: http://amigo.geneontology.org/amigo/term/GO_0010165
